microRNA set: EIF3J-AS1
Species: Homo sapiens
Database: miEAA, NPInter precursor

microRNAs (5):
hsa-mir-150, hsa-mir-181d, hsa-mir-148b, hsa-mir-181c, hsa-mir-148a
